Relations of Saccharomyces cerevisiae NUP188 in curated interaction databases, through Pathway Commons

NUP188 interacts with ADH1 (IntAct) [PMID 16429126]; BMS1 (IntAct) [PMID 10684247]; CCR4 (BioGRID) [PMID 29158339]; CTR9 (IntAct) [PMID 10684247]; ESS1 (IntAct) [PMID 21179020]; GLE1 (IntAct/BioGRID) [PMID 10684247, 18046405]; HAS1 (IntAct) [PMID 10684247]; KRR1 (IntAct) [PMID 10684247]; NAB2 (BioGRID) [PMID 19840948, 20823268]; NDC1 (IntAct/BioGRID) [PMID 10684247, 18046405]; NOC4 (IntAct) [PMID 10684247]; NOP14 (IntAct) [PMID 10684247]; NOP16 (IntAct) [PMID 10684247]; NSA2 (IntAct) [PMID 10684247]; NUP133 (IntAct/BioGRID) [PMID 10684247, 12496130]; NUP85 (IntAct) [PMID 10684247]; OLA1 (IntAct) [PMID 10684247]; PNO1 (IntAct) [PMID 10684247]; SNU13 (IntAct) [PMID 10684247]; SPC24 (IntAct) [PMID 21179020]; SSA1 (IntAct) [PMID 16429126, 19536198]; SSA2 (IntAct) [PMID 16429126]; STP1 (IntAct) [PMID 16554755].
NUP188 is in a complex with GLE1 (IntAct) [PMID 11574060, 14681455, 17440484, 29539637]; NDC1 (IntAct) [PMID 11574060, 14681455, 17440484, 29539637]; NUP133 (IntAct) [PMID 11574060, 14681455, 17440484, 29539637]; NUP85 (IntAct) [PMID 11574060, 14681455, 17440484, 29539637].